# nr4a2

Organism: Homo sapiens
Source: Harmonizome dataset GeneRIF Biological Term Annotations
Set type: biological term
Association: gene-biological term associations from literature-supported statements describing functions of genes
Measurement: association by literature curation

nuclear receptor subfamily 4, group A, member 2. This gene encodes a member of the steroid-thyroid hormone-retinoid receptor superfamily. The encoded protein may act as a transcription factor. Mutations in this gene have been associated with disorders related to dopaminergic dysfunction, including Parkinson disease, schizophernia, and manic depression. Misregulation of this gene may be associated with rheumatoid arthritis. Alternatively spliced transcript variants have been described, but their biological validity has not been determined. [provided by RefSeq, Jul 2008] (NCBI Entrez Gene Database, 4929)

Genes (13):
BDNF, CXCL8, CYP11B2, EDN1, GAST, NR4A1, NR4A2, NR4A3, PROM1, THBS1, TNF, TNFAIP3, ZFP36L1
